Acute periodontitis
Homo sapiens, Enrichr library PheWeb 2019

Set type: genes mapped to variants associated with a trait
Resource: http://pheweb.sph.umich.edu/

Genes (14):
ARHGAP42 BCOR BHLHE40 CDH18 CNTN5 CTNNA3 FRMD5 MBIP MSN PAX1 PDIA4 PRR4 SORCS1 TESC
